Organism: Sus scrofa
Source: Gene Ontology annotations
Aspect: molecular function
Evidence codes: IBA biological aspect of ancestor; IEA electronic annotation

Genes annotated directly (1):
- GRIK3 (glutamate ionotropic receptor kainate type subunit 3): enables, IEA

Genes annotated directly: enables, IBA (4):
GRM1, GRM4, GRM5, GRM6

Further genes annotated to more specific terms (4):
GRM7 GRM2 GRM3 GRM8

GO term: adenylate cyclase inhibiting G protein-coupled glutamate receptor activity
Combining with glutamate and transmitting the signal across the membrane by activating the alpha-subunit of an associated heterotrimeric G-protein complex to inhibit downstream adenylate cyclase activity.
Identifier: GO:0001640
Synonyms: adenylyl cyclase inhibiting metabotropic glutamate receptor activity
Parent terms: is a G protein-coupled glutamate receptor activity
Child terms with annotated genes: group II metabotropic glutamate receptor activity (2); group III metabotropic glutamate receptor activity (2)
